# proteinuria

Organism: Drosophila melanogaster
Source: Alliance of Genome Resources disease annotations
Evidence codes: IEA electronic annotation

A kidney disease that is characterized by the presence of excess proteins in the urine.

Associated genes (53):
- Acer (Angiotensin-converting enzyme-related): implicated via orthology, IEA based on ACE (Hsa); IEA based on Ace (Rno) | marker via orthology, IEA based on ACE (Hsa)
- Akr1B (Aldo-keto reductase 1B): implicated via orthology, IEA based on AKR1B1 (Hsa)
- Ance (Angiotensin converting enzyme): implicated via orthology, IEA based on ACE (Hsa); IEA based on Ace (Rno) | marker via orthology, IEA based on ACE (Hsa)
- Ance-2 (Ance-2): marker via orthology, IEA based on ACE (Hsa) | implicated via orthology, IEA based on ACE (Hsa)
- Ance-3 (Ance-3): implicated via orthology, IEA based on ACE (Hsa) | marker via orthology, IEA based on ACE (Hsa)
- Ance-4 (Ance-4): implicated via orthology, IEA based on ACE (Hsa) | marker via orthology, IEA based on ACE (Hsa)
- Ance-5 (Ance-5): marker via orthology, IEA based on ACE (Hsa) | implicated via orthology, IEA based on ACE (Hsa)
- CG10116 (uncharacterized protein): marker via orthology, IEA based on LIPC (Hsa)
- CG10163 (uncharacterized protein): marker via orthology, IEA based on LIPC (Hsa)
- CG13282 (uncharacterized protein): marker via orthology, IEA based on LIPC (Hsa)
- CG1492 (uncharacterized protein): marker via orthology, IEA based on GGT1 (Hsa)
- CG15923 (uncharacterized protein): implicated via orthology, IEA based on Tmem67 (Rno)
- CG17636 (uncharacterized protein): marker via orthology, IEA based on GGT1 (Hsa)
- CG18258 (uncharacterized protein): marker via orthology, IEA based on LIPC (Hsa)
- CG18641 (uncharacterized protein): marker via orthology, IEA based on LIPC (Hsa)
- CG34448 (uncharacterized protein): marker via orthology, IEA based on LIPC (Hsa)
- CG42663 (uncharacterized protein): implicated via orthology, IEA based on Nckap5 (Rno)
- CG43366 (uncharacterized protein): implicated via orthology, IEA based on SERPINF1 (Hsa)
- CG4829 (uncharacterized protein): marker via orthology, IEA based on GGT1 (Hsa)
- CG5162 (uncharacterized protein): marker via orthology, IEA based on LIPC (Hsa)
- CG5665 (uncharacterized protein): marker via orthology, IEA based on LIPC (Hsa)
- CG6431 (uncharacterized protein): marker via orthology, IEA based on LIPC (Hsa)
- CG7560 (uncharacterized protein): implicated via orthology, IEA based on MTHFR (Hsa)
- CtsB (Cathepsin B): implicated via orthology, IEA based on Ctsb (Rno)
- CtsL1 (Cathepsin L1): implicated via orthology, IEA based on Ctsl (Rno)
- CtsL4 (Cathepsin L4): implicated via orthology, IEA based on Ctsl (Rno)
- Cubn (Cubilin): implicated via orthology, IEA based on CUBN (Hsa)
- Cubn2 (Cubilin 2): implicated via orthology, IEA based on CUBN (Hsa)
- Dop1R1 (Dopamine 1-like receptor 1): implicated via orthology, IEA based on DRD1 (Hsa)
- fw (furrowed): implicated via orthology, IEA based on Cd55 (Rno)
- Hasp (Hig-anchoring scaffold protein): implicated via orthology, IEA based on Cd55 (Rno)
- hbs (hibris): implicated via orthology, IEA based on nphs1 (Dre)
- HPS1 (Hermansky-Pudlak Syndrome 1): implicated via orthology, IEA based on hps1 (Dre)
- Hr38 (Hormone receptor-like in 38): implicated via orthology, IEA based on Nr4a1 (Rno)
- hts (hu li tai shao): implicated via orthology, IEA based on Add3 (Rno)
- Kdm3 (Lysine demethylase 3): implicated via orthology, IEA based on Hr (Rno)
- key (kenny): marker via orthology, IEA based on Optn (Rno)
- mgl (Megalin): implicated via orthology, IEA based on Lrp2 (Rno)
- Rab32 (Rab32): implicated via orthology, IEA based on Rab38 (Rno)
- Sdc (Syndecan): marker via orthology, IEA based on Sdc1 (Rno)
- Shc (SHC-adaptor protein): implicated via orthology, IEA based on Shc1 (Rno)
- sima (similar): marker via orthology, IEA based on Hif1a (Rno)
- SmD1 (Small ribonucleoprotein particle protein SmD1): implicated via orthology, IEA based on SNRPD1 (Hsa), Snrpd1 (Rno)
- sns (sticks and stones): implicated via orthology, IEA based on nphs1 (Dre)
- Spn28Dc (Serpin 28Dc): marker via orthology, IEA based on SERPINE1 (Hsa)
- Spn75F (Serpin 75F): marker via orthology, IEA based on Serpina1 (Rno)
- Spn85F (Serpin 85F): implicated via orthology, IEA based on SERPINF1 (Hsa)
- srl (spargel): implicated via orthology, IEA based on PPARGC1A (Hsa)
- Tcs3 (Threonyl-carbamoyl synthesis 3): implicated via orthology, IEA based on KAE1 (Sce)
- Tmem63 (Transmembrane protein 63): marker via orthology, IEA based on Tmem63c (Rno)
- yrt (yurt): implicated via orthology, IEA based on epb41l5 (Dre)
- zfh1 (Zn finger homeodomain 1): marker via orthology, IEA based on Zeb2 (Rno)
- zip (zipper): implicated via orthology, IEA based on MYH9 (Hsa)

Further genes annotated to more specific terms (131):
CG13950, Spn47C, Nup133, CG17134, Spn28B, Nup205, SREBP, qua, Nach, Cyp12d1-d, Spn42Dd, Mpv17, mino, sad, Coq2, ppk22, CG4408, LpR1, Cyp12e1, LpR2, CG8560, conv, Sply, atk, Nepl15,
Nep3, Ctns, CG8539, CG10104, CG42540, wuho, Spn55B, Nepl7, Tcs1, CG8112, Stat92E, Mad, Tbc1d8-9, AnxB9, Sod2, Pak, CG42264, CG42346, ry, Cortactin, CG18417, Magi, Spn88Ea, DAAM, Nup93-1,
Cyp12d1-p, tsr, CG8563, Spn43Aa, CG8562, kug, Spn31A, PIG-T, CG18095, Nup107, CG4017, Nepl19, Nup93-2, Cyp49a1, Dap160, Spn88Eb, CatB, by, Spn28F, amd, cDIP, ppk16, Tcs5, Nepl21, CG33253,
Snmp1, Cyp12b2, Spn28Db, Gel, LanA, Mcr, Nepl12, Spn42Dc, Cyp12c1, mdy, Nos, Gtpx, CG5863, ppk, cindr, nec, PIG-A, Kank, Marcal1, Coq8, Cyp12a5, CG32379, Tcs6, Apoltp, ppk8,
Coq6, Acat1, CG2915, Cat, Gapvd1, kirre, Spn27A, IRSp53, CG42673, Nup75, ppk28, CG17633, Irk3, Spn53F, rst, Gcn5, Spn38F, RhoGDI, Spn28Da, Cyp12a4, CG3108, grn, cact, Snmp2, Ddc,
Dgkepsilon, ppk12, Cyp301a1, Nup160, Gpxl, Arp2

Identifier: DOID:576
Synonyms: proteinurias
Parent terms: is a kidney disease; is a Urination Disorders; is a Urological Manifestations
Child terms with annotated genes: Donnai-Barrow syndrome (1); nephrosis (139); hemoglobinuria (2)
